microRNA set: negative regulation of stress-activated MAPK cascade
Species: Homo sapiens
Database: miEAA, miRPathDB GO Biological process mature

microRNAs (12):
hsa-miR-10b-5p hsa-miR-133b hsa-miR-182-5p hsa-miR-184 hsa-miR-21-5p hsa-miR-27a-5p hsa-miR-34a-3p hsa-miR-378a-3p hsa-miR-378b hsa-miR-422a hsa-miR-451a hsa-miR-625-3p
